positive regulation of osteoblast differentiation
Xenopus tropicalis, Gene Ontology annotations

Any process that activates or increases the frequency, rate or extent of osteoblast differentiation.

Identifier: GO:0045669
Synonyms: up regulation of osteoblast differentiation; up-regulation of osteoblast differentiation; upregulation of osteoblast differentiation
Parent terms: is a positive regulation of cell differentiation; is a regulation of osteoblast differentiation
Regulates: positively regulates osteoblast differentiation
Aspect: biological process
Evidence codes: IBA biological aspect of ancestor; IEA electronic annotation

Genes annotated directly (1):
- runx2 (RUNX family transcription factor 2): acts upstream of or within, IEA

Genes annotated directly: involved in, IBA (4):
- atraidl (all-trans retinoic acid induced differentiation factor like)
- gdf10 (growth differentiation factor 10)
- LOC116411049
- tmem119 (transmembrane protein 119)
